Organism: Homo sapiens
Source: DSigDB
Evidence: PubChem bioassay activity

Targets (8):
- AHR (aryl hydrocarbon receptor): AhR Potency (uM) 5.04574 uM; Potency 6.859 uM
- NR5A1 (nuclear receptor subfamily 5 group A member 1)
- MAPT (microtubule associated protein tau)
- SMN2 (survival of motor neuron 2, centromeric): Potency 11.2202 uM
- CYP1A2 (cytochrome P450 family 1 subfamily A member 2)
- ESR1 (estrogen receptor 1): Potency 1.5355 uM; Ratio Potency (uM) 5.49544 uM; Potency 7.7606 uM
- NFE2L2 (NFE2 like bZIP transcription factor 2): Ratio Potency (uM) 23.4203 uM
- NR0B1 (nuclear receptor subfamily 0 group B member 1)

Compound: formononetin
